# Complement and Coagulation Cascades(Mus musculus)

Organism: Mus musculus (genes given as human orthologs)
Source: Harmonizome dataset WikiPathways Pathways 2014
Set type: pathway

Genes (55):
- F2 (coagulation factor II, thrombin)
- F9 (coagulation factor IX)
- C5AR1 (complement C5a receptor 1)
- VWF (von Willebrand factor)
- PLAUR (plasminogen activator, urokinase receptor)
- F12 (coagulation factor XII)
- C1R (complement C1r)
- CFD (complement factor D)
- F8 (coagulation factor VIII)
- CR1L (complement C3b/C4b receptor 1 like)
- CPB2 (carboxypeptidase B2)
- F2R (coagulation factor II thrombin receptor)
- F10 (coagulation factor X)
- BDKRB1 (bradykinin receptor B1)
- PROC (protein C, inactivator of coagulation factors Va and VIIIa)
- F13B (coagulation factor XIII B chain)
- C1S (complement C1s)
- SERPIND1 (serpin family D member 1)
- CD55 (CD55 molecule (Cromer blood group))
- F5 (coagulation factor V)
- C3AR1 (complement C3a receptor 1)
- C5 (complement C5)
- PLAT (plasminogen activator, tissue type)
- CR2 (complement C3d receptor 2)
- PROS1 (protein S)
- CD46 (CD46 molecule)
- C6 (complement C6)
- PLG (plasminogen)
- KNG1 (kininogen 1)
- SERPINF2 (serpin family F member 2)
- CFB (complement factor B)
- A2M (alpha-2-macroglobulin)
- C1QC (complement C1q C chain)
- C2 (complement C2)
- FGB (fibrinogen beta chain)
- SERPINC1 (serpin family C member 1)
- C8G (complement C8 gamma chain)
- F7 (coagulation factor VII)
- C7 (complement C7)
- KLKB1 (kallikrein B1)
- PLAU (plasminogen activator, urokinase)
- CFH (complement factor H)
- THBD (thrombomodulin)
- SERPINA5 (serpin family A member 5)
- MASP2 (MBL associated serine protease 2)
- F3 (coagulation factor III, tissue factor)
- C1QA (complement C1q A chain)
- C1QB (complement C1q B chain)
- C9 (complement C9)
- SERPINE1 (serpin family E member 1)
- TFPI (tissue factor pathway inhibitor)
- CFI (complement factor I)
- SERPING1 (serpin family G member 1)
- F11 (coagulation factor XI)
- C3 (complement C3)

Link: http://www.wikipathways.org/instance/WP449_r71733
